# HOXA5 (homeobox A5)

Organism: Homo sapiens
Source: ChEA3 tissue library, fibroblast
Content: genes co-expressed with the factor in samples of this tissue

Co-expressed genes (300):
TMEM14DP, DNAAF8, RP11-771F20.1, SMARCE1P1, SPDYE21, HMGB1P45, RPL21P112, AOC4P, RP3-342P20.2, KBTBD12, RP11-305B6.1, RP11-465N4.2, RP11-434D12.1, SPRYD3, RP11-546B8.5, RALBP1, COL27A1, LENG9, RCVRN, GSTM4, ST8SIA3, RP11-3D23.1, NCBP3, AC008132.13, RP11-701I24.1,
FGF9, TIMM8B, GSTT4, RP11-151F5.2, RP11-617J18.1, REX1BD, EFHC2, PROSER2, MTND1P15, TMEM14B, DNAH9, CTD-2290C23.2, SLC11A1, HOXB5, GNB1L, RBM41, RP11-401E5.2, RABGGTA, KLHL33, RBM43, HDDC2, RP11-464D20.2, NPM1P39, TRIM41, TKFC,
CTRL, F2RL3, CTC-329H14.1, LRRC3, GJD2, RP11-93O17.2, C10orf67, TBC1D2, GRIN2A, OR5H1, OR6C2, MIXL1, ECM1P1, SLC38A5, COL19A1, SLITRK5, RP11-162A23.5, PHKG1, DAZAP1, TBXAS1, AVPI1, MAP1S, AC006335.11, TIMM50, CNKSR2,
DGCR5, RP5-994D16.12, E2F6, SRP54-AS1, ZNF497, EIF5P1, HSPA8P7, NPM1P33, ZNF446, ZNHIT1, PPM1N, MARVELD3, TMEM160, GTF2IRD1, TRMT112, SLC66A2P1, OR6P1, BCL2L13, MTND1P31, TRBV21-1, SLC8B1, HSD17B13, OR5AK2, RNASEH2B, FUT1,
TRBV7-8, AF146191.8, ZNF490, RAX2, MTND4P31, RP5-994D16.11, RPGRIP1, AC000367.1, RP11-795A2.2, KRTAP6-3, RP11-529H20.3, UBTFL9, BCDIN3D, OR2Z1, SYT14, OR51S1, ABC9-43961700F1.1, COMMD10, RNF122, TSPAN19, ARID3A, VN1R36P, EFR3B, IGFL1P2, RP11-87O11.1,
OR51B8P, AGGF1P7, CD47, PAX5, SPATA4, AS3MT, NEUROD1, OR5BL1P, MS4A13, MC3R, AGBL2, HMGN1P14, OR4P1P, DNMT3A, MRRF, KIAA1210, IL5RA, MAPT, BMP6P1, MAGEB4, OR8G2P, ERCC4, SLITRK4, LAMTOR4, RPL12P45,
PDGFA, RP3-433G13.1, RP11-633G11.1, RP11-313I2.8, ZFHX4, RP11-429G17.2, RP11-113I24.1, LRRC58, DNAAF11P1, TUBB4BP4, MRE11, ABHD17AP7, OR8C1P, TCTN1, FGF8, CHST5, RPS2P25, CTHRC1P1, RP11-542E6.3, RP13-359K18.1, RP11-643A5.1, RP11-463J7.1, MTND5P34, NENFP3, MTCO3P5,
GPR85, MTCYBP8, RP11-123G9.1, RP11-298E10.1, RP11-265D19.8, RP11-774G5.1, RP11-758H6.1, CTB-60E11.12, IGHV1OR15-9, RP11-107P7.2, RP11-813B8.1, SNX33P1, AF003529.2, OR5AQ1P, LLNLF-187D8.1, RP11-550A9.1, IGHV3OR16-16, MRPS17P3, FAM184B, TUBBP11, FABP5P14, PUDPP3, RP11-535N6.2, VN1R35P, OR4C11,
CTC-394G3.2, OR11H5P, PIGPP2, GOLGA2P11, CTC-479C5.12, VN1R66P, RP11-323K10.1, B4GALNT2P1, OR5AN1, RP5-1025A1.2, RP11-1109M24.15, DEFB106A, TNFRSF13C, GAPDHP72, RBMY1J, DCUN1D3, HDHD3, OR8A3P, YRDCP3, RP11-188P8.3, SLC7A9, RP1-164L12.1, RP11-728D14.6, RP11-468N14.09, AC074019.2,
OR5AP1P, KLHL30, ZCRB1, EIF4A3P1, COA6, RP11-312A15.1, OR5M13P, OR5M1, SULT1A1, RP11-564C4.4, MTCO2P6, CDK2AP2P3, TRAV14DV4, SSR1P1, MLIP, LIPH, RP11-146D12.5, RP11-377H23.1, RP11-366N18.2, OR4A50P, SPATA17, CD40LG, CTD-2355J17.2, RP13-93L13.2, KRTAP27-1,
U2AF1L4, OR5M9, RP11-593F5.1, WNT3, OR5AC1, IGKV2D-14, OR2L5, KXD1, RP11-167H9.1, TOX4, RPSAP35, RP11-485B17.5, RP11-96L14.8, IGLV3-16, RP11-421H10.2, TRBV6-1, RPL35AP22, ZNF100, MTCO1P44, RP5-1014O16.9, IGHV3OR16-12, TRAV8-3, GNG5P5, SIGLEC26P, YBX1P10,
RP1-37N7.6, TRAJ59, AC007064.29, RPL35AP12, CTA-21C21.1, OR10G5P, AL591704.7, IGLJ7, IGKV2D-38, RP11-656A10.1, VAMP2, KRTAP22-1, AC005178.1, RBM22P7, RP11-73B8.3, RPL18AP17, IGLV3-7, RP11-375D13.1, IGHVII-78-1, VN1R65P, CYP4A43P, RP11-448N11.3, RP11-113D6.3, RP5-1051D14.2, MTND3P5
